# HSP90AA1

Organism: Homo sapiens
Source: Enrichr library BioPlex 2017
Set type: proteins that physically interact with the named protein or belong to its complex
Resource: http://bioplex.hms.harvard.edu/

Genes (28):
- AGO3 (argonaute RISC catalytic component 3)
- AKT3 (AKT serine/threonine kinase 3)
- ANKMY2 (ankyrin repeat and MYND domain containing 2)
- AURKB (aurora kinase B)
- AURKC (aurora kinase C)
- BTK (Bruton tyrosine kinase)
- CCDC117 (coiled-coil domain containing 117)
- CDK11A (cyclin dependent kinase 11A)
- CDK13 (cyclin dependent kinase 13)
- CDK15 (cyclin dependent kinase 15)
- CDK18 (cyclin dependent kinase 18)
- CDK3 (cyclin dependent kinase 3)
- CDK4 (cyclin dependent kinase 4)
- CDK7 (cyclin dependent kinase 7)
- CDK9 (cyclin dependent kinase 9)
- CDKL2 (cyclin dependent kinase like 2)
- CDKL4 (cyclin dependent kinase like 4)
- CLK3 (CDC like kinase 3)
- FKBP4 (FKBP prolyl isomerase 4)
- FYN (FYN proto-oncogene, Src family tyrosine kinase)
- GBP2 (guanylate binding protein 2)
- MYLK4 (myosin light chain kinase family member 4)
- PCBP1 (poly(rC) binding protein 1)
- PDIK1L (PDLIM1 interacting kinase 1 like)
- SMYD3 (SET and MYND domain containing 3)
- STIP1 (stress induced phosphoprotein 1)
- STK11 (serine/threonine kinase 11)
- STK35 (serine/threonine kinase 35)
